Cell type: Pericytes, Pancreas
Species: Homo sapiens
Database: singleCellBase
Papers: Single-Cell RNA Sequencing Reveals Stromal Evolution into LRRC15+ Myofibroblasts as a Determinant of Patient Response to Cancer Immunotherapy
Tissue: Pancreas

Markers, PMID 31699795 (2):
PDGFRB, RGS5
